BH3 domain binding
Canis lupus familiaris, Gene Ontology annotations

Binding to a BH3 protein domain, present in Bcl-2 family members. The BH3 domain is a potent death domain and has an important role in protein-protein interactions and in cell death.

Identifier: GO:0051434
Parent terms: is a BH domain binding; is a death domain binding
Aspect: molecular function
Evidence codes: IEA electronic annotation

Genes annotated directly (2):
- BCL2 (BCL2 apoptosis regulator): enables, IEA
- MCL1 (MCL1 apoptosis regulator, BCL2 family member): enables, IEA
